# IL-6

Organism: Homo sapiens
Source: DGIdb

Targets (19):
- MARCKSL1 (MARCKS like 1): NCI
- NTRK1 (neurotrophic receptor tyrosine kinase 1): NCI
- SOS1 (SOS Ras/Rac guanine nucleotide exchange factor 1): NCI
- MT3 (metallothionein 3): NCI
- ABCB1 (ATP binding cassette subfamily B member 1): NCI
- KRT18 (keratin 18): NCI
- NFE2L2 (NFE2 like bZIP transcription factor 2): NCI
- HRAS (HRas proto-oncogene, GTPase): NCI
- RARA (retinoic acid receptor alpha): NCI
- ADCYAP1R1 (ADCYAP receptor type I): NCI
- CDK2 (cyclin dependent kinase 2): NCI
- OXTR (oxytocin receptor): NCI
- AGTR1 (angiotensin II receptor type 1): NCI
- IL17F (interleukin 17F): NCI
- PLA2G2A (phospholipase A2 group IIA): NCI
- IL6R (interleukin 6 receptor): agonist; GuideToPharmacology
- TGM2 (transglutaminase 2): NCI
- SLC28A1 (solute carrier family 28 member 1): NCI
- NTF3 (neurotrophin 3): NCI
